microtubule cytoskeleton
Homo sapiens, Harmonizome dataset COMPARTMENTS Text-mining Protein Localization Evidence Scores

The part of the cytoskeleton (the internal framework of a cell) composed of microtubules and associated proteins. (Gene Ontology, GO_0015630)

Set type: cellular component
Association: protein-cellular component associations from automated text-mining of biomedical literature
Measurement: association by text-mining

Genes (1360):
MAPT, TUBA1A, DCTN1, MAP2, AURKB, MAP4, PLK1, KIF11, DNAH9, CNTLN, MAP1B, BUB1B, CDK1, PCNT, NUMA1, DYNC1H1, CD34, DNAH5, CLIP1, INCENP, DNAH14, DNAH12, DYNLL1, PAFAH1B1, TP53,
BUB1, BAG2, CENPE, DCTN2, CCNB1, CDC20, BIRC5, TPX2, CALM1, CALM3, CALM2, STMN1, COA8, HDAC6, NEK2, PLK4, BAG1, SPAST, KIF23, AURKA, PTPA, DNAH8, YWHAQ, CDCA8, DYNLT1,
CKAP5, BUB3, DCX, KIF4A, KIF2C, CDC42, KIF1A, NGF, NDC80, FMN1, ASPM, ESPL1, MAPRE1, PLK2, KIF5B, SFTPB, TACC3, ENO2, ZW10, TTL, NIN, APC, MYO5A, CDK2, NDEL1,
CDK5, CDC14A, RAC3, BRCA1, RAC1, MAP6, DNM2, CHFR, RASSF1, KIF2A, CETN2, CD68, STMN2, CPAP, CDH1, AKT1, H3-7, H3-3B, H3-3A, FN1, SYP, CLASP2, CENPF, CDK5RAP2, TPPP,
NEDD1, BICD1, KIF15, KIF3A, DLGAP5, CEP152, AURKC, CDC25C, PTTG1, CEP135, MARK2, GSK3B, KIFC1, HBA2, MACF1, HBA1, ALPP, NUF2, RACGAP1, ALPG, ALPL, TUBB, MAP1S, SERPINE2, ANLN,
MCPH1, DYNC2H1, BLOC1S2, PROS2P, MAP7, SGO1, CEP192, CEP290, PARD6A, ECT2, VCL, KIF20A, CLASP1, CHEK1, STIL, NUDC, JUN, SFTPC, KNL1, INS, IQGAP1, CENPC, SRC, MAP1A, PRC1,
KIF17, F8, CNTROB, GFAP, CASP3, DISC1, FMN2, DCLK1, HSP90AA1, DNAI1, KIF18A, STAU1, CSN1S1, KIF3B, SEPTIN5, HRAS, ZWILCH, OFD1, HSPA4, ODF2, SIRT2, VPS72, KTN1, MARK4, MBP,
CD44, BCL2L11, ACTG1, IGHV1-2, THY1, NKX2-1, CDC25B, ALB, CEP55, SPAG5, BBS4, CALD1, NEK9, TF, CEP164, PLK3, NEK6, NUMB, TUBB2B, HMMR, RAN, HTT, PCM1, NUSAP1, ACTB,
MPEG1, KIFC3, PDGFRA, BICD2, KIF5A, KIF5C, ADNP, NINL, NTF3, MIS12, FGF2, WDR62, SPC24, DPYSL2, CENPA, NEK7, ERBB2, NPM1, CETN3, STMN4, MAPRE3, PAK1, TACC1, MAD2L1, AKAP9,
TUBD1, SPAG6, CDKN1A, CETN1, KIFAP3, DST, CEP63, RAB8A, NDE1, MC1R, PARP1, SKA1, ATM, TNKS, FYN, PRKN, LATS2, PPP2CA, MLANA, TUBGCP2, VEGFA, TUBGCP4, TACC2, ESR1, KATNA1,
ARL2, KIF1B, IFT88, STK11, BAX, CENPS, TGFB1, CDH2, KIT, CDKN2A, EGFR, TBCE, ACP3, CA4, MARK1, NEFM, PPP4C, ARHGEF2, ANK1, MGAM, TUBB2A, TBCD, CCP110, CEP57, DYNC1LI1,
SCGB1A1, CENPH, FOXJ1, ABCA3, PXN, B3GAT1, FZR1, SPC25, MDM2, MTOR, NEFH, TBCB, TRIP11, MB, DNAI2, GABARAP, RAB11A, VWF, MYLK, CCNB2, CDC27, POMC, SFI1, DYNC1I2, ZWINT,
DNAH11, PCNA, TNF, ARL3, NEK1, DIAPH3, MAPRE2, NES, KIF22, CTTN, FKBP4, GAS2, NME2, EGR3, TTBK2, CEP170, NDUFB11, TUBA1C, MAPK8, RPGR, NME3, MAST2, RAC2, PHF1, TUBG1,
TBCA, CEP120, GPHN, SNORA29, CALCA, CENPT, SST, KIF13B, XPO1, SKA3, SFTPA1, NME4, CAMSAP3, DIAPH2, TUB, ABCB1, SEPTIN7, NOCT, BDNF, MSN, PROM1, CEP70, HOOK1, MAST4, CEP250,
SGO2, STK38, ALK, PTMS, DYNLL2, PPP1R7, IFT54, KLC3, IFT20, KDR, SPIN1, GJA1, CCND1, BCL2L1, PPP1CC, SHH, RANBP1, CSPP1, S100A9, FEZ1, TUBE1, TAOK1, H2AX, HAP1, ACHE,
KRT8, SDCCAG8, EML1, CHGA, EZR, PGR, BRCA2, TUBA4A, MKS1, BGLAP, WEE1, NOTCH1, KIF3C, BCHE, LYZ, KIF1C, NPHP4, DYNC2LI1, RANBP2, TSPO, ACTR1A, MAD2L1P1, RAD21, CEP97, HAUS6,
PPP1CA, TFRC, KATNB1, KIFC2, KRAS, KRT7, GNAT3, DYRK1A, TJP1, KLK3, SYN1, CAV1, NPHP1, CDC25A, RDX, STMN3, TOP1, DES, DYNC1LI2, BCAS2, PPP2CB, MTUS1, CDK4, KIF2B, NRAS,
IFT52, ICAM1, RAB6A, KIF14, RANGAP1, KRT4, GAN, PARD3, AXIN1, PPP6C, PKN1, GTSE1, MAEA, FTSJ1, PACRG, SUN1, DRC4, EEA1, GAPDH, CRYAB, WHAMM, ARL13B, MARCHF7, ALMS1, KLC2,
NR3C1, GPSM2, CENPB, KRT5, PPP5C, DIAPH1, GPR176, CSNK1D, DYNC1I1, TH, CRIPT, BBS2, GOLPH3, ATR, AR, PPP1CB, KIZ, BCL2, SKP1, NCAM1, KIF7, FTH1, TBCC, TUBB6, CDH5,
KIF27, PVALB, KIF9, TAC1, KRT18, MMP2, CIB3, GCG, RAB27A, BNIP2, FTL, SMAD2, PPP3CB, APP, SPDL1, VPS4A, KLHL2, FGF1, PPP3CC, PLEK, PKD2, NRG1, PPP1R12A, FIGN, ARHGAP1,
FGF7, TUBGCP3, SSNA1, PPP3CA, SKA2, LIMK1, TPM1, HDAC9, SPP1, NGFR, PDE4DIP, AJUBA, FSCN1, CEP131, ZNF365, CHAT, PPY, IFT172, DSP, CDC16, TRIM54, RAE1, PPEF1, IFT46, SYBU,
TEKT2, CKAP2, SPART, TMEM67, EFHC1, FLT1, BARD1, PTEN, TSN, GSTA3, GSTA4, GSTA2, CAMK2G, MMP9, FAM161A, DNALI1, GSTA1, PTH, MOB1A, IGF1, CALB2, HYDIN, CPEB1, TTK, TTLL1,
MYL12A, KIF16B, C2CD3, ODF1, LATS1, CYLD, PDPN, ROCK1, MZT1, LRRK2, LAMP1, PDGFB, HAUS8, TUBB1, NME8, BMF, RSPH4A, STK3, RASSF10, GAS2L3, FBXW7, SEPTIN9, DAAM1, NEK8, MYO6,
EPB41, IL1B, PIN1, APOE, GRB2, PRNP, RANBP10, FOS, STK25, KIF21A, RGPD3, DCTN4, RB1, NF1, RHOT1, MYCN, DNAAF11, CASP8, TUBG2, TTLL7, LMNB1, GAST, SLK, CD79A, POTEI,
RPGRIP1L, KIF18B, MYO10, RASSF5, SPAG4, DYNLT3, RASSF7, ACT, ADCY2, INVS, MKKS, POTEF, TTLL6, SLC25A16, NMS, ANXA5, STK26, GADD45A, FBXO5, MAPK14, TNC, SPAG16, POC1B, SSX1, FYCO1,
S100B, MAD1L1, NSF, MYOG, PLA2G7, CCDC39, DVL1, EEF1A1P6, CKAP4, KIF12, SCLT1, KRT14, POC1A, SYNE1, AFP, PSEN1, ODAD3, LCA5, TIAM1, ITGAM, MTUS2, RAD51, DNM1L, NEDD9, MYOD1,
PTPN3, TBCCD1, MAPK1, ATL1, CTNND1, ATMIN, ARL8B, MAP7D3, STOM, XRCC3, ZHX2, TUBA8, H3-5, CC2D2A, PFN1, CALB1, KITLG, POC5, ACTA2, DCTN3, BRWD1, DNAJB6, TGOLN2, UBE2H, GSN,
VHL, MAST3, CDC14B, TG, ACAN, CENPL, CENPU, CDK19, ACTG2, CAMSAP1, ILK, TXNL1, HOOK2, MYO5B, SOD2, IFT81, RGS14, AKAP1, HSPA8, AGTPBP1, PIGR, SASS6, STRBP, SAV1, STAT3,
NANOG, RAB40AL, SS18, DYNC2I2, TRIP10, SPIRE2, TXN, GPR162, GLI1, NEURL4, AHI1, GLB1, KLHL13, AVP, WNT8A, KIF24, WAS, LRPPRC, NUDCD3, MET, DNAAF1, KLHL9, PFN4, NOS3, MAP9,
MEI1, PRKAR2B, HIF1A, TNKS2, MID2, GLI2, KIF13A, SPARC, APC2, ABCG2, CD4, MCAM, KLHL22, CCDC40, SUCLG2, MLPH, PLEKHA7, SMO, SNAPIN, PFN2, MID1, MIB1, CCK, PTCH1, CNN1,
CEP43, FTCD, DYNLT2, JAKMIP1, EML3, PLEKHG6, CEP89, PTGS2, E2F3, MAPK3, SACK1D, TYR, MAP2K1, MAG, SLC2A1, TTN, XRCC2, ARPC4, PPP4R1, SPAG9, LMAN1, TPR, TAT, ATP11A, ABCC3,
CLIP3, STIM1, RELN, HSD3B1, DNTT, UBE2K, NF2, KRT20, MARK3, CHKA, BMP2, CDK11A, CENPW, DEGS1, SPG7, BECN1, NME7, BBOX1, USP9X, DNAAF2, NPS, KNG1, PABPC1, ODAD1, PTPRN2,
UXT, MAPK9, FSCN3, IFT74, ZYX, DGAT2L6, WDR19, ANO1, ITGA2, DAPK1, CARD6, RP2, CREB1, TBCK, KIF26B, LCK, RIC8A, CD99, SMC3, PTPN11, CASP9, DNAJB1, GOLGA3, ARHGEF4, RSPH9,
FAM161B, KRT19, FSCN2, PLAAT4, FAM110C, TTLL9, DRC2, SUMO1, TAGLN, CDC23, S100A4, CUL1, HAVCR1, PLAU, SEMA3A, EEF1A1, YEATS4, DECR1, TAGLN3, TTBK1, INF2, EWSR1, MSMB, VEGFC, PDE4A,
PLS1, ARL5B, DIDO1, EML2, TRIM60, GLI3, FASLG, OGT, BORA, SEPTIN1, PKD1, AFDN, NSL1, RAB1B, KIF4B, SNPH, EMD, SQSTM1, IGF2R, FUT4, SOX9, GALC, ARF6, FGFR1, RFX3,
FLNA, CCDC62, TPT1, DMD, RANBP9, PTK2B, WDR35, EML5, MYH11, PFKM, DOCK1, TIMP1, ERCC2, TLK1, CENPQ, ARF1, DBN1, RABGAP1, YWHAE, CEP76, SPAG1, UBE2S, FIP1L1, ODAD2, AUNIP,
KLHDC8B, DLGAP1, WASH7P, LAMP2, AQP2, KIF25, CCDC59, CXCL8, ATXN3, FMNL1, WASH6P, CCDC8, TERF1, TRIM55, LMNA, AXIN2, NUAK1, WASHC1, HNF4A, CCNA2, RNF19A, CD63, CLDN7, CAPN15, MOB2,
VCAM1, CDKN1B, CEP83, GAS2L1, PTHLH, HNRNPA2B1, AGAP2, TRPV1, CAT, TEKT4, NUBP1, CEP295, IDO1, ELP3, SFTPA2, NUP107, FHOD1, CNP, ANK2, BHLHE23, EVPL, RHO, PAK4, DEPDC1, KIN,
INSC, GUK1, RILP, CIB1, SEPTIN6, PRKDC, PMEL, MYOM2, CLTC, CAMK2A, CAPN7, SAR1A, CCNF, ANK3, AQP5, PRKD3, RARRES1, DPPA2, CD163, CAMP, IFT57, CSN2, AGO2, GAP43, NUBP2,
ROCK2, MITD1, PLA2G1B, PIN4, IL6, FGFR2, CCN2, PLAA, PPP1R9B, IL1A, RAB1A, MYH10, SPO11, CD177, ZFYVE26, AGBL4, EPC2, KNTC1, GLG1, C5AR1, RMND5A, DRC7, TMCC2, WNT5A, ZEB1,
EPS15, TUBA1B, SHROOM3, ZNF207, TTLL8, RCC2, CDC34, TTLL4, KATNAL1, USP44, CLEC2A, EML4, GOLGA2, CUL3, RAD51C, MX1, DLG1, CTSD, SPATC1, SPEM1, MAD2L2, ANKRD6, OCLN, H1-8, KCNJ11,
EVI5, ARPC3, CAPN6, PRF1, RHOB, DNAAF5, HAGH, WRNIP1, CCDC78, YBX1, MAP4K2, EFHD1, FOXM1, CDC7, SMAD3, CENPN, CTNNB1, RIPK4, OSBPL10, CYB5R3, RILPL2, MYH6, VIM, KIAA0586, SDF4,
ROCK1P1, SEBOX, PRL, JUP, ARF3, RUNX2, TEKT1, EHD1, GDA, CEP72, DYNLRB2, SPRY1, DVL2, MAP3K12, CD5, SNX15, PTPRD, SNCG, STARD13, YPEL5, TROAP, WDR44, LRPAP1, MMP14, SYK,
DYNLRB1, BICDL1, MASTL, WWC1, MITF, ATN1, ADAP1, NPHP3, ATG5, PLG, GRP, CEP41, CELA1, RAPGEF3, CSNK2A1, OSBP, HSPA9, CDC6, PDE4D, PI3, LRP2, RCC1, TPH1, FOLH1, NUCLEOLIN,
ORC6, IL2, TIMP2, SOX10, SMC4, PBXIP1, TPP2, SSX2IP, TYRO3, PKM, TPPP3, ZNF135, CFTR, MAP6D1, RPS6KB1, RAP2B, DNM1, NSUN2, CAST, INA, YIF1B, RTTN, SCYL1, ID1, SOX2,
VASP, SRRM1, VTA1, MVP, MAP1LC3B, GDNF, ARL8A, ODC1, HSPB1, FOXO4, NAT10, SNX4, USP33, RALA, PAK5, DKK1, NELFB, IK, ABCB11, TPI1, CA2, PDLIM4, TMOD4, ITCH, DIABLO,
WT1, STARD9, PYGB, MSH6, MEFV, FOXP2, PYGL, LCMT1, IFT25, GRIN2B, USP8, CUL7, GRIP1, PYGM, TRAF3, PPL, FKBP5, TRIM36, UVRAG, LEFTY2, RHOD, TRIM63, STK4, CNTN1, WNT11,
PRP4K, APOLD1, VCP, BOD1, TLE6, RAP1A, NFKBIA, MYC, HSPA2, RUVBL1, KRIT1, FASN, AQP1, CCT5, ELAVL3, CLDN1, OSTC, MKI67, OBSL1, MEIG1, TGFB2, AHCTF1, TGFBR2, XRCC6, CREB3L2,
JAK2, PARD6B, CYP1A2, GOLGA4, RAB3D, SLC17A5, VANGL2, CSF2, PVR, MAP3K11, MMP1, MCRS1, KYNU, NUP62, DBH, KIF20B, TRIP13, FKBPL, MAP4K5, ARHGAP18, NME1-NME2, LZTS1, TNFSF11, MAN2A1, CNMD,
ASPSCR1, ERCC1, GSPT1, MAPK13, RSPH6A, GUSB, PTPN12, DSN1, NEK3, ZFC3H1, HNRNPC, PPID, MNS1, MYO7A, MAEL, ITGA2B, NPPA, IFT27, SLC10A1, NEXN, TXNDC17, HOOK3, TRIM50, S100A8, PASK,
SELE, PTPRC, STOML3, PEBP1, MOB1B, FBLL1, DLG4, NAT14, DBF4, PHLDB2, ELANE, KLF4, KLHL18, ZNF385A, NUP98, HCN2, LIMK2, CSE1L, HGF, PROS1, MORN1, CD55, RPGRIP1, MKLN1, TSG101,
HNRNPDL, PARM1, PRICKLE1, NTS, EGR1, LBR, CUL9, TNFSF10, MARCKS, PIWIL1, VAV1, XPC, STK39, H2BC26, H2BC18, H2BC5, H2BC9, KLRK1, LEFTY1, MYOC, KANK1, POLR3B, H2BC7, H2BC4, PAX6,
TSSK2, CGNL1, NIPBL, H2BC1, KLHL42, TTLL11, RABGAP1L, SHCBP1L, CCSER2, BCAN, STK10, GAK, CHMP5, SIAH1, LDLR, AHSG, CASP7, IBSP, ERC1, ADGRV1, IFT140, USP47, RUNDC3A, VAMP4, SEPTIN2,
ZAR1, NEK11, ACTN2, CT55, VPS4B, CAVIN1, WAPL, CAV2, TDRD7, MAP10, STAU2, PBK, PAGE4, RFX1, PFDN6, LAMTOR5, DAG1, CELSR3, IFT80, SPRY2, GRWD1, FXYD1, PBX1, XIAP, ETV5,
RBFOX3, TEX14, CEP170B, CALR, STX3, TSKS, WNT3A, KIF21B, ELAVL1, EDA
